Organism: Mus musculus
Source: Mouse Genome Informatics, Mammalian Phenotype annotations of single-gene genotypes

Genes whose perturbation gives this phenotype (4):
- can (cartilage anomaly): can/can PMID:5548212
- Fgf9 (fibroblast growth factor 9): Fgf9<tm1Zgwg>/Fgf9<tm1Zgwg> PMID:28169396
- Mbtps2 (membrane-bound transcription factor peptidase, site 2): Mbtps2<em1Sapo>/Mbtps2<+> PMID:37797712
- Spin4 (spindlin family, member 4): Spin4<em1Jbn>/Y PMID:36927955; Spin4<em2Jbn>/Y PMID:36927955

Phenotype: increased chondrocyte number
greater number of polymorphic cells that form cartilage
Identifier: MP:0011692
Parent terms: is a abnormal chondrocyte morphology
